Organism: Mus musculus
Source: Gene Ontology annotations
Aspect: biological process
Evidence codes: IBA biological aspect of ancestor; IDA direct assay; IEA electronic annotation; IMP mutant phenotype; ISO sequence orthology; ISS sequence or structural similarity

Genes annotated directly (9):
- Aatf (apoptosis antagonizing transcription factor): acts upstream of or within, IDA PMID:14627703
- Abca7 (ATP-binding cassette, sub-family A member 7): involved in, IDA PMID:18429932
- Adam10 (a disintegrin and metallopeptidase domain 10): involved in, IEA; ISO
- Ago2 (argonaute RISC catalytic subunit 2): involved in, ISO
- Bace2 (beta-site APP-cleaving enzyme 2): involved in, ISS; ISO
- Gdpd5 (glycerophosphodiester phosphodiesterase domain containing 5): involved in, IMP PMID:33731436; IEA; ISO
- Itm2a (integral membrane protein 2A): involved in, IBA
- Itm2b (integral membrane protein 2B): involved in, ISS; IBA; IEA; ISO
- Itm2c (integral membrane protein 2C): involved in, IBA

GO term: negative regulation of amyloid precursor protein biosynthetic process
Any process that stops, prevents, or reduces the frequency, rate or extent of the chemical reactions and pathways resulting in the formation of amyloid precursor protein (APP), the precursor of amyloid-beta.
Identifier: GO:0042985
Synonyms: down regulation of amyloid precursor protein biosynthetic process; down-regulation of amyloid precursor protein biosynthetic process; downregulation of amyloid precursor protein biosynthetic process; negative regulation of amyloid precursor protein anabolism; negative regulation of amyloid precursor protein biosynthesis; negative regulation of amyloid precursor protein formation
Parent terms: is a negative regulation of glycoprotein biosynthetic process; is a regulation of amyloid precursor protein biosynthetic process
Regulates: negatively regulates amyloid precursor protein biosynthetic process
